iModulon: Flagella iModulon
Species: Escherichia coli K-12 MG1655
Database: iModulonDB, dataset modulome
Function: Flagellar biosynthesis
Category: Extracellular Structures
Method: independent component analysis of an RNA expression compendium
Expression variance explained: 0.09%

Member genes:
- ymdA (b1044): uncharacterized protein YmdA
- flgK (b1082): flagellar hook-filament junction protein 1 [Cell motility]
- fliZ (b1921): DNA-binding transcriptional regulator FliZ [Transcription]
- fliA (b1922): RNA polymerase, sigma 28 (sigma F) factor [Transcription]
- fliD (b1924): flagellar filament capping protein [Cell motility]
- fliS (b1925): flagellar biosynthesis protein FliS [Cell motility]
- fliT (b1926): flagellar biosynthesis protein FliT [Transcription]
- fliI (b1941): flagellum-specific ATP synthase FliI [Cell motility]
- fliJ (b1942): flagellar biosynthesis protein FliJ [Cell motility]
- fliK (b1943): flagellar hook-length control protein [Cell motility]
